Gene list: Never smoked 20116 0
Species: Homo sapiens
Database: Enrichr library UK Biobank GWAS v1
Set type: genes mapped to variants associated with a trait
Resource: https://www.ukbiobank.ac.uk/tag/gwas/

Genes (114):
CTNNA2, LINC01551, RBM19, CABCOCO1, TENM3, RMI1, HS6ST3, MAGEB2, TMEM132B, OR4D6, POU3F2, EYS, EBF1, CTTNBP2, NRXN1, SEC61B, PTBP2, BDNF, GK2, LSAMP, THOC1, TMOD2, AS3MT, REV1, NUP210L,
SIX3, SRR, TMEM18, ALDH1B1, NTM, SLC4A10, FOXO3, UBE2E3, OTOS, GAPVD1, ITGAL, CPXM2, ZNF362, CPSF6, EFNA5, GALNTL6, ATXN2, PXDNL, TENM2, PDCD6IP, CADM2, TPM3, TFAP2B, OLFM1, RERE,
PTPRN2, TMEM182, OR2J2, NCAM1, ARID5B, OR51D1, ITGB1BP2, SLC28A3, MLLT10, MAP2K5, CCDC167, CD47, TENM4, TANK, ZEB2, RANBP17, HLA-G, GATA3, CPSF4, PDPR, MSRA, NFAT5, DCC, CLYBL, SORL1,
BCL11A, ELFN1, UBA7, CLEC18A, TRAF3IP2, MCTP1, NEGR1, NOL4L, WDR24, SYT14, SDK1, EPHX2, SEMA6D, NAV2, LRRC53, NPHP4, CA10, PJA1, RUNX1T1, CLU, LRRIQ3, INPP4B, RFX3, BARHL2, SLC45A1,
ZSCAN31, NAA25, TTC29, FAM241A, ESRRG, IKZF4, REV3L, NPIPA8, NDFIP2, CNNM2, DLX6, PDE4B, PTPRF, KCNK9
